Gene list: SPI1 22096565 ChIP-ChIP GC-B Mouse
Species: Mus musculus
Database: Enrichr library ChEA 2022
Study: PMID:22096565
Set type: target genes near binding peaks of a transcription factor in ChIP experiments
Resource: https://maayanlab.cloud/chea3/

Genes (1032):
Aamp, Abcb8, Abcc1, Abcf2, Abhd14a, Acad9, Acbd5, Acin1, Acox3, Acp2, Actb, Actr2, Adamts4, Adamts6, Adar, Adat1, Adpgk, Adprh, Aebp2, Agps, Ahsa1, Aif1, Aipl1, Akap10, Akap13,
Aldh18a1, Aldh1a2, Aldh6a1, Aldoa, Alg12, Als2, Anapc4, Ank3, Ankrd13a, Ankrd24, Ankrd42, Antxr2, Anxa11, Anxa6, Ap1m1, Ap1s3, Ap2a1, Ap3m2, Ap4m1, Apbb1ip, Apcs, Aph1a, Arhgap1, Arhgap11a, Arhgap15,
Arhgap25, Arhgap27, Arhgap6, Arhgdia, Arhgef2, Arhgef6, Arid5a, Arih1, Arl4a, Arl6ip1, Arl6ip5, Armc5, Armc7, Arpc4, Arpp19, Arrdc2, Arsk, Asf1b, Ash2l, Ass1, Aste1, Astl, Asxl1, Atad1, Atf5,
Atf7, Atm, Atp6v0a1, Atp6v1a, Atp6v1d, Atp7a, Atxn7l1, Azi2, B2m, Bcap31, Bcat2, Bcl11a, Bcl2l14, Bcl9l, Bcor, Bcs1l, Bfsp2, Bicd2, Birc3, Bivm, Blk, Blnk, Blzf1, Bnip2, Bnip3,
Bnip3l, Bop1, Braf, Brca1, Brpf1, Bsdc1, Bspry, Bst1, Btc, Btk, Btrc, Bub3, C1qb, C3, Cab39l, Cabyr, Cad, Calcoco1, Cant1, Canx, Capg, Capn10, Capza1, Carhsp1, Caskin2,
Casp1, Casp3, Casp8, Casp8ap2, Casp9, Cbfb, Cbl, Cbln3, Ccdc102a, Ccdc18, Ccdc28b, Ccdc50, Ccdc86, Ccl25, Ccng1, Ccng2, Ccni, Ccnt1, Ccr1, Ccr7, Cd180, Cd19, Cd2bp2, Cd300lf, Cd37,
Cd40, Cd47, Cd5, Cd52, Cd53, Cd68, Cd69, Cd72, Cd79a, Cd80, Cd82, Cd84, Cd86, Cdadc1, Cdc26, Cdc42se1, Cdh17, Cdipt, Cdk9, Cebpz, Cenpa, Cep57, Cfb, Cfl1, Cfp,
Chaf1a, Chd1, Chek2, Chmp2a, Chst11, Chst12, Churc1, Cited2, Ckap4, Cks1b, Cks2, Clasp1, Clcn2, Cldn10, Cldnd1, Clec12a, Clpp, Clpx, Clta, Cmtm3, Cnot2, Cnot6l, Cnot8, Cnr2, Cog4,
Cog8, Col16a1, Commd5, Commd6, Copa, Cox10, Cox7a1, Cp, Cpne2, Cpt1a, Cradd, Crat, Creb3, Creld2, Crem, Crlf3, Cs, Csdc2, Csnk1g1, Cstf3, Scp2, Ctps2, Ctss, Ctsz, Cuedc2,
Cxcl10, Cybb, Cyp46a1, Dapp1, Dars2, Dazap1, Dazap2, Dbi, Dbp, Dbt, Dclre1c, Dcps, Dctn4, Dctn5, Ddit3, Ddx23, Ddx5, Ddx55, Dennd4b, Derl1, Derl2, Dgka, Dguok, Dhcr7, Dhx30,
Dhx33, Dhx57, Dido1, Dmwd, Dmxl1, Dnaja1, Dnaja2, Dnajb6, Dnajb7, Dnajb9, Dnajc1, Dnajc10, Dnajc16, Dnajc2, Dnajc9, Dnmt3a, Dock2, Dock4, Dock8, Dok3, Dot1l, Dpep2, Dpp3, Dtl, Dtx1,
Dus3l, Dusp11, DUSP13, Dusp2, Dusp6, Dvl2, E4f1, Ebag9, Ebp, Edn1, Eef1b2, Eef1g, Eef2k, Ehd1, Eif2b2, Eif4a1, Eif4a2, Eif4ebp2, Eif5b, Elf1, Elk4, Elmo1, Elp3, Eml5, Emp3,
Eno2, Entpd1, Ercc6l, Ergic2, Erich1, Erp29, Esco1, Etf1, Etv1, Etv6, Evi2a, Evi2b, Exoc2, Exoc7, Exosc7, Ezh1, F2rl1, Fah, Fancc, Fbxl12, Fbxo24, Fbxo33, Fbxo38, Fcgr2b, Fcho2,
Fcrl1, Fem1a, Fgd2, Fgd3, Fgf9, Fhit, Flot1, Fnbp4, Fos, Foxq1, Fuca1, Fus, Fyn, Gabarap, Gabpb2, Galnt4, Gamt, Gas2, Gatm, Gba2, Gbp4, Gcc2, Gemin7, Gfi1b, Gimap5,
Gimap6, Gmeb2, Gmfg, Gmpr2, Gmps, Gna13, Gnai3, Gnb2, Gng2, Golgb1, Gosr2, Gpaa1, Gpd2, Gpr108, Gpr18, Gpr84, Gpx1, Gramd1a, Grik5, Grin2c, Gripap1, Gsk3a, Gsk3b, Gstcd, Gsto2,
Gstt2, Gtpbp1, Gtpbp4, Gusb, Haao, Hcls1, Hcst, Hdac3, Hddc2, Hdlbp, Hells, Herpud2, Hexim1, Hexim2, Hibch, Hif3a, Hip1r, Hivep1, Hivep3, Hmbox1, Hmg20a, Hmgb1, Hmgn3, Hmx2, Hoxa1,
Hoxc10, Hps6, Hsd17b12, Hsf1, Hsp90b1, Hspa1l, Ibtk, Icam1, Id2, Ier2, Ier3, Ifi30, Ift122, Igsf9, Il1b, Il4i1, Il5ra, Imp4, Incenp, Ing4, Inhba, Inpp5d, Inpp5e, Inpp5f, Ints5,
Ints6, Ints7, Ipo11, Iqcc, Iqce, Irak1bp1, Ireb2, Irf2, Irf5, Isg20, Isg20l2, Itga4, Itgal, Itpr2, Itpr3, Itsn1, Itsn2, Josd1, Jtb, Junb, Kazald1, Kcne3, Kcnmb4, Kcnq5, Kctd12,
Khdrbs1, Kif3b, Klf7, Klf9, Klhl26, Klhl8, Kmo, Kpna4, Kremen2, Ky, Kynu, L3mbtl3, Lalba, Laptm5, Lats2, Lcp2, Limd2, Lims1, Lipe, Lnx1, Lpin3, Lpxn, Lrch4, Lrp10, Lrrc23,
Lrrc28, Lrrc57, Lrrk1, Lsg1, Lsm2, Lsp1, Lst1, Ltb, Ly96, Lyl1, Lyn, M6pr, Madd, Malt1, Man2b2, Manba, Manbal, Map3k12, Map3k8, Map4k1, Mapkapk2, Maz, Mbd4, Mbd6, Mcm7,
Mdc1, Mdh1, Mef2c, Mef2d, Meig1, Men1, Mettl4, Mfap3, Mib1, Mis12, Mknk2, Mllt11, Mmp14, Mnt, Mocs1, Mog, Mospd3, Mpdu1, Mrpl47, Mrpl52, Mrps16, Mrps18b, Mrps18c, Ms4a1, Msto1,
Psap, Mthfd1l, Mthfd2, Mtmr4, Mtrf1, Mus81, Mutyh, Mvp, Mx1, Mx2, Myg1, Myo1c, Naga, Narf, Nbr1, Ncf1, Ncf2, Ncf4, Nckap1l, Ncoa4, Ncstn, Nde1, Ndfip1, Ndufa10, Ndufa13,
Ndufb5, Ndufs1, Ndufs2, Ndufs4, Ndufv1, Necap1, Nedd4, Nedd8, Nek11, Nfat5, Nfatc2, Nfia, Nfkb1, Nfkbia, Nfkbie, Nfya, Nif3l1, Ninj2, Nip7, Nme1, Nme7, Nmt1, Nosip, Noxa1, Npat,
Nr1h2, Sf1, Nrm, Nt5dc1, Nubp1, Nubp2, Nucb2, Nudc, Nudt15, Nudt21, Nup43, Nup54, Nup62, Ogfod1, Ogg1, Oosp1, Optn, Id3, Osbpl3, Ostf1, Otub1, Ovch2, Oxsr1, P2rx4, P2ry10,
P2ry12, P4hb, Pa2g4, Padi2, Pak2, Parp11, Parp8, Pars2, Pbxip1, Pcbp4, Pcmt1, Pcna, Pcyt1a, Pdcd10, Pdcd11, Pde4b, Pdlim2, Pecam1, Pemt, Pes1, Pigf, Phf11, Phf12, Phf23, Phospho2,
Phyh, Pias1, Picalm, Pign, Pigt, Pik3ap1, Pik3r2, Pik3r3, Pik3r5, Pip5k1a, Pirb, Plat, Plcg2, Pld4, Plek, Plekha1, Plekha2, Plp2, Plscr1, Pml, Pnkd, Pnrc2, Pola1, Pold4, Pole2,
Polm, Polr2a, Polr2g, Polr2h, Polr3d, Pop7, Pou2af1, Pou2f1, Ppa2, Ppfibp2, Ppil3, Ppm1b, Ppm1k, Ppm1m, Ppme1, Ppp1ca, Ppp1r10, Ppp1r11, Ppp1r16b, Ppp1r3c, Ppp2r1a, Ppp2r5c, Ppp4c, Ppp6c, Ppt1,
Pqbp1, Prcc, Prdx5, Prdx6, Preb, Prepl, Prkcd, Prkcsh, Prkd2, Prkrip1, Prpf38b, Prpf4, Prpf4b, Prpf6, Prr13, Prrg2, Prrg4, Cap1, Prx, Psat1, Psen1, Psma5, Psmb8, Psmc1, Psmc2,
Psmd8, Psme2, Pten, Ptpn18, Ptpn2, Ptpn6, Ptpra, Ptprj, Ptrh2, Qdpr, Qrsl1, Rab11b, Rab19, Rab21, Rab25, Rab2b, Rab5a, Rab8b, Rabgap1l, Rabggta, Rad51ap1, Raet1e, Raf1, Ralb, Raly,
Ranbp1, Rap2a, Rassf1, Rbbp4, Rbbp9, Rbl2, Rbm12b1, Rchy1, Rcsd1, Reep5, Rfx4, Rhobtb1, Rhog, Rhoh, Ric8b, Riok3, Rit2, Rmnd5b, Rnase6, Rnf126, Rnf13, Rnf133, Zfp36, Rnf183, Rnf24,
Rnf31, Rnf4, Rnf44, Rnf6, Rock2, Rorb, Rpl10, Rpl13a, Rpl18a, Rpl27a, Rpl28, Rpl36a, Rpl37, Rpl41, Rpl5, Rpl6, Rpl8, Rps11, Rps14, Rps15a, Rps19, Rps25, Rps26, Rps3, Rps5,
Rrad, Rtn4ip1, Rusc1, S100a10, Safb, Safb2, Samd10, Samd4b, Samd8, Samhd1, Samsn1, Sass6, Sbds, Scamp2, Sec14l1, Sec23b, Sec23ip, Sema6c, Senp2, Serinc5, Serpini1, Sesn2, Set, Setd1b, Setmar,
Sf3b1, Sf3b3, Sfxn3, Sfxn4, Sh2d3c, Sh3bp1, Sh3bp5, Sh3gl1, Sh3tc1, Shc1, Sin3a, Sirt6, Skil, Slamf6, Slamf9, Slc12a6, Slc15a3, Slc17a5, Slc25a17, Slc25a19, Slc25a25, Slc30a5, Slc31a1, Slc35f5, Slc37a2,
Slc37a3, Nat2, Slc39a10, Slc39a13, Slc41a1, Slc45a4, Slc5a5, Slc7a7, Lat2, Slc9a2, Slpi, Smarca2, Smarcal1, Smarcd2, Smg7, Smpd3, Snai1, Snap29, Snapc5, Snrk, Snrpa, Snx30, Xdh, Sp1, Sp100,
Spag5, Spag7, Spag9, Spata17, Spata2, Spib, Spsb3, Sptlc2, Sra1, Srf, Srgap2, Srp54a, Srrm1, Ssbp3, Ssbp4, Ssh2, St3gal1, St3gal2, St6galnac3, St7, St7l, Stat3, Stau1, Stim1, Stk11ip,
Stk4, Stoml1, Stx6, Susd3, Syf2, Syk, Syne2, Syngr4, Tacc3, Tapbpl, Tarbp2, Tbc1d1, Tbc1d10b, Tbc1d10c, Tbc1d20, Tbl1x, Tbx4, Tcerg1, Tcirg1, Tesk2, Tex9, Tfb2m, Tfg, Tgfb1, Thap6,
Thop1, Thumpd3, Ticam2, Timeless, Timm17b, Timm9, Tjp1, Tln1, Tlr4, Tlr6, Tlr9, Tmed5, Tmem116, Tmem129, Tmem143, Tmem26, Tmem33, Tmem38a, Tmem42, Tmem50a, Tmem59, Tmem67, Tmsb4x, Tmt1a, Tmtc2,
Tmtc4, Tnfaip3, Tnks, Tnni2, Tnpo3, Tob2, Toe1, Tomm34, Tor1aip1, Lcp1, Tpp2, Tpr, TPTE2, Traf1, Traf3ip2, Traf3ip3, Traf7, Trappc4, Trex1, Trim25, Trim28, Trim34a, Trim39, Trim56, Trim8,
Trip10, Trip13, Trip4, Trit1, Trmt1, Trnt1, Trpv2, Tsen34, Tsen54, Tspan14, Tspan32, Tssc4, Tssk6, Ttbk1, Ttc1, Ttc23, Ttc9c, Ttf1, Tubb2b, Tubb3, Txn2, Txndc9, Txnl4b, U2af1l4, Ubap1,
Ubc, Ube2m, Ube2s, Ube2z, Ubl5, Ubqln4, Ubtd1, Ucp2, Ufc1, Ufm1, Umps, Unc13a, Usf1, Usp53, Usp54, Uspl1, Utp14a, Uvrag, Vamp1, Vbp1, Vcpip1, Vgll4, Vkorc1l1, Vps16, Vps26a,
Vps37b, Vps53, Vrk1, Vrk3, Was, Wbp11, Wdr35, Wdr43, Wdr59, Wdr75, Wfdc5, Xpo6, Xrcc5, Xrn2, Yipf2, Ywhag, Zbtb3, Zbtb32, Zbtb39, Zbtb5, Zbtb8os, Zc3h10, Zc3h8, Zc3hav1, Zdhhc3,
Zfp28, Zfp90, Zfp91, Zfr, Zfx, Zranb1, Sp2
